regulation of fatty acid oxidation
Xenopus tropicalis, Gene Ontology annotations

Any process that modulates the frequency, rate or extent of fatty acid oxidation.

Identifier: GO:0046320
Parent terms: is a regulation of fatty acid metabolic process
Regulates: regulates fatty acid oxidation
Child terms with annotated genes: regulation of fatty acid beta-oxidation (2); positive regulation of fatty acid oxidation (1); negative regulation of fatty acid oxidation (2)
Aspect: biological process
Evidence codes: IEA electronic annotation

Genes annotated directly (1):
- mlycd (malonyl-CoA decarboxylase): acts upstream of or within, IEA

Further genes annotated to more specific terms (4):
etfbkmt klhl25 sox9 tysnd1
